Gene set: GOBP_NEGATIVE_REGULATION_OF_CIRCADIAN_RHYTHM
Species: Mus musculus
Database: MSigDB 2026.2.Mm, GO biological process
Description: negative regulation of circadian rhythm
Exact source: GO:0042754

Members (17):
Ada, Adora1, Cipc, Cry1, Cry2, Drd1, Drd2, Ghrl, Lepr, Pasd1, Per2, Piwil2, Ptger1, Ptger3, Ptger4, Sfpq, Sin3a
